# eukaryotic 80S initiation complex

Organism: Rattus norvegicus
Source: Gene Ontology annotations
Aspect: cellular component
Evidence codes: ISO sequence orthology

A protein complex composed of the large and small ribosomal subunits, methionyl-initiatior tRNA, and the capped mRNA. The initiator tRNA is positioned at the ribosomal P site at the AUG codon corresponding to the beginning of the coding region.

Genes annotated directly (1):
- Rpl38 (ribosomal protein L38): part of, ISO

Identifier: GO:0033291
Parent terms: is a translation initiation complex
